Organism: Rattus norvegicus
Source: Rat Genome Database, Mammalian Phenotype annotations

Genes whose perturbation gives this phenotype (2):
- Grk6 (G protein-coupled receptor kinase 6): PMID:20410529
- Nr4a1 (nuclear receptor subfamily 4, group A, member 1): PMID:29530712

Further genes annotated to more specific terms (18):
Adgrl3, Ano3, Atp2b3, Atrn, Bace1, Cntnap2, Fmr1, Gla, Grm2, Hcn1, Kcnn2, Mecp2, Myo5a, Ngly1, Nrg1, Nrxn1, Plp1, Tubb4a

Phenotype: abnormal involuntary movement
anomaly in movements that occur independent of planning (e.g. reflexive behavior)
Identifier: MP:0003492
Parent terms: is a abnormal motor capabilities/coordination/movement
Child terms with annotated genes: tremors (5); abnormal reflex (12); opisthotonus (1)
